GO term: response to reactive oxygen species
Species: Arabidopsis thaliana
Database: Gene Ontology annotations
Description: Any process that results in a change in state or activity of a cell or an organism (in terms of movement, secretion, enzyme production, gene expression, etc.) as a result of a reactive oxygen species stimulus. Reactive oxygen species include singlet oxygen, superoxide, and oxygen free radicals.
Identifier: GO:0000302
Synonyms: response to active oxygen species; response to AOS; response to reactive oxidative species; response to reactive oxygen intermediate; response to ROI; response to ROS
Parent terms: is a response to oxidative stress; is a response to oxygen-containing compound
Child terms with annotated genes: response to singlet oxygen (13); response to oxygen radical (17); response to ozone (33); cellular response to reactive oxygen species (42); response to hydrogen peroxide (87)
Aspect: biological process
Evidence codes: IBA biological aspect of ancestor; IEP expression pattern; IGI genetic interaction; IMP mutant phenotype

Genes annotated directly (28):
- ABCG39 (pleiotropic drug resistance 11): acts upstream of or within, IEP PMID:22026747
- APX1 (ascorbate peroxidase 1): acts upstream of or within, IMP PMID:15608336 | involved in, IBA
- AT1G19020 (CDP-diacylglycerol-glycerol-3-phosphate 3-phosphatidyltransferase): acts upstream of or within, IEP PMID:32582244
- AT3G08640 (alphavirus core family protein (DUF3411)): acts upstream of or within, IMP PMID:23596191 | involved in, IBA
- AT5G37670 (HSP20-like chaperones superfamily protein): involved in, IEP PMID:16531488
- ATMPK8 (Protein kinase superfamily protein): acts upstream of or within, IMP PMID:21419340
- ATOZI1 (monopolar spindle protein (DUF1138)): acts upstream of or within, IEP PMID:7579170
- CLPR4 (CLP protease R subunit 4): acts upstream of or within, IMP PMID:21208309
- CRK6 (cysteine-rich RLK (RECEPTOR-like protein kinase) 6): acts upstream of or within, IEP PMID:24530916
- CRK7 (cysteine-rich RLK (RECEPTOR-like protein kinase) 7): acts upstream of or within, IEP PMID:24530916
- CRL (crumpled leaf): acts upstream of or within, IMP PMID:22014227
- ERF6 (ethylene responsive element binding factor 6): acts upstream of or within, IEP PMID:23300166
- FER1 (ferretin 1): acts upstream of or within, IGI with FER4, FER3 PMID:18826427
- FER3 (ferritin 3): acts upstream of or within, IGI with FER4, FER1 PMID:18826427
- FER4 (ferritin 4): acts upstream of or within, IGI with FER3, FER1 PMID:18826427
- HSF A4A (heat shock transcription factor A4A): acts upstream of or within, IMP PMID:24676858
- LCD1 (reticulata-like protein, putative (DUF3411)): acts upstream of or within, IMP PMID:23596191
- LTI78 (low-temperature-responsive protein 78 (LTI78) / desiccation-responsive protein 29A (RD29A)): involved in, IEP PMID:21677096
- MAPKKK20 (mitogen-activated protein kinase kinase kinase 20): acts upstream of or within, IEP PMID:21969089
- MPK6 (MAP kinase 6): acts upstream of or within, IEP PMID:11577197
- RAP2.11 (uncharacterized protein): acts upstream of or within, IEP PMID:22406475
- ROL5 (repressor of lrx1): acts upstream of or within, IMP PMID:20530756
- SAG21 (senescence-associated gene 21): acts upstream of or within, IEP PMID:10444084
- SOS1 (sodium proton exchanger, putative (NHX7) (SOS1)): acts upstream of or within, IEP PMID:17996020
- SVR3 (elongation factor family protein): acts upstream of or within, IMP PMID:21208309
- WRKY54 (WRKY DNA-binding protein 54): involved in, IEP PMID:22268143
- WRKY70 (WRKY DNA-binding protein 70): involved in, IEP PMID:22268143
- XDH1 (xanthine dehydrogenase 1): acts upstream of or within, IMP PMID:20153325

Genes annotated directly: involved in, IBA (10):
- TL29 (ascorbate peroxidase 4)
- TAPX (thylakoidal ascorbate peroxidase)
- APX2 (ascorbate peroxidase 2)
- SAPX (stromal ascorbate peroxidase)
- APX3 (ascorbate peroxidase 3)
- APX6 (ascorbate peroxidase 6)
- AT3G08630 (alphavirus core family protein (DUF3411))
- APX5 (ascorbate peroxidase 5)
- TIL (temperature-induced lipocalin)
- GRI (Stigma-specific Stig1 family protein)

Further genes annotated to more specific terms (145):
- A/N-InvA (Plant neutral invertase family protein)
- ABCG14 (ATP-binding cassette 14)
- ABCG40 (pleiotropic drug resistance 12)
- ADH1 (alcohol dehydrogenase 1)
- AGC2-1 (AGC (cAMP-dependent, cGMP-dependent and protein kinase C) kinase family protein)
- AO4 (aldehyde oxidase 4)
- AT1G07400 (HSP20-like chaperones superfamily protein)
- AT1G51400 (Photosystem II 5 kD protein)
- AT1G53540 (HSP20-like chaperones superfamily protein)
- AT1G54050 (HSP20-like chaperones superfamily protein)
- AT1G59860 (HSP20-like chaperones superfamily protein)
- AT1G64360 (uncharacterized protein)
- AT2G04850 (Auxin-responsive family protein)
- AT2G19310 (HSP20-like chaperones superfamily protein)
- AT2G29070 (Ubiquitin fusion degradation UFD1 family protein)
- AT2G29500 (HSP20-like chaperones superfamily protein)
- AT2G41730 (calcium-binding site protein)
- AT2G46320 (Mitochondrial substrate carrier family protein)
- AT2G47970 (Nuclear pore localization protein NPL4)
- AT3G02790 (zinc finger (C2H2 type) family protein)
- AT3G02840 (ARM repeat superfamily protein)
- AT3G02860 (zinc ion binding protein)
- AT3G06590 (basic helix-loop-helix (bHLH) DNA-binding superfamily protein)
- AT3G10930 (uncharacterized protein)
- AT3G13610 (2-oxoglutarate (2OG) and Fe(II)-dependent oxygenase superfamily protein)
- AT3G17800 (alanine-tRNA ligase, putative (DUF760))
- AT3G23020 (Tetratricopeptide repeat (TPR)-like superfamily protein)
- AT3G25290 (Auxin-responsive family protein)
- AT3G28580 (P-loop containing nucleoside triphosphate hydrolases superfamily protein)
- AT3G46430 (ATP synthase)
- AT3G56350 (Iron/manganese superoxide dismutase family protein)
- AT3G59070 (Cytochrome b561/ferric reductase transmembrane with DOMON related domain-containing protein)
- AT4G11170 (Disease resistance protein (TIR-NBS-LRR class) family)
- AT4G13540 (golgin family A protein)
- AT4G17410 (DWNN domain, a CCHC-type zinc finger)
- AT4G21870 (HSP20-like chaperones superfamily protein)
- AT4G38930 (Ubiquitin fusion degradation UFD1 family protein)
- AT5G05300 (uncharacterized protein)
- AT5G16470 (zinc finger (C2H2 type) family protein)
- AT5G21100 (Plant L-ascorbate oxidase)
- AT5G21105 (Plant L-ascorbate oxidase)
- AT5G21280 (hydroxyproline-rich glycoprotein family protein)
- AT5G24640 (uncharacterized protein)
- AT5G36920 (uncharacterized protein)
- AT5G36925 (uncharacterized protein)
- AT5G47530 (Auxin-responsive family protein)
- AT5G48750 (Cytochrome b561/ferric reductase transmembrane with DOMON related domain-containing protein)
- AT5G55580 (Mitochondrial transcription termination factor family protein)
- ATH13 (ABC2 homolog 13)
- ATHSP22.0 (HSP20-like chaperones superfamily protein)
- BIP3 (Heat shock protein 70 (Hsp 70) family protein)
- BT1 (BTB and TAZ domain protein 1)
- BT2 (BTB and TAZ domain protein 2)
- BT3 (BTB and TAZ domain protein 3)
- BT4 (BTB and TAZ domain protein 4)
- BT5 (BTB and TAZ domain protein 5)
- CAT1 (catalase 1)
- CAT2
- CAT3
- CCS (copper chaperone for SOD1)
- CDC48 (cell division cycle 48)
- CINV1 (cytosolic invertase 1)
- CML37 (calmodulin like 37)
- CRCK1 (calmodulin-binding receptor-like cytoplasmic kinase 1)
- CRK2 (cysteine-rich RLK (RECEPTOR-like protein kinase) 2)
- CRY1 (cryptochrome 1)
- CSD1 (copper/zinc superoxide dismutase 1)
- CSD2 (copper/zinc superoxide dismutase 2)
- CSD3 (copper/zinc superoxide dismutase 3)
- CYT1 (Glucose-1-phosphate adenylyltransferase family protein)
- DHAR1 (dehydroascorbate reductase)
- DOX1 (Peroxidase superfamily protein)
- DREB2A (DRE-binding protein 2A)
- DSS1(I) (deletion of SUV3 suppressor 1(I))
- DSS1(V) (DSS1 homolog on chromosome V)
- EDS1 (alpha/beta-Hydrolases superfamily protein)
- EMB93 (Mitochondrial transcription termination factor family protein)
- EX1 (UvrB/UvrC domain protein (DUF3506))
- EX2 (UvrB/UvrC domain protein (DUF3506))
- FH (frataxin-like protein)
- FIB4 (Plastid-lipid associated protein PAP / fibrillin family protein)
- FSD1 (Fe superoxide dismutase 1)
- FSD2 (Fe superoxide dismutase 2)
- FSD3 (Fe superoxide dismutase 3)
- GAPC1 (glyceraldehyde-3-phosphate dehydrogenase C subunit 1)
- GI (gigantea protein (GI))
- GP ALPHA 1 (G protein alpha subunit 1)
- GPX3 (glutathione peroxidase 3)
- GSH1 (glutamate-cysteine ligase)
- HK5 (histidine kinase 5)
- HSFA2 (heat shock transcription factor A2)
- HSP17.4 (heat shock protein 17.4)
- HSP17.6A (heat shock protein 17.6A)
- HSP17.6II (17.6 kDa class II heat shock protein)
- HSP18.2 (heat shock protein 18.2)
- iqd21 (IQ-domain 21)
- JAR1 (Auxin-responsive GH3 family protein)
- KTI1 (kunitz trypsin inhibitor 1)
- LACS6 (long-chain acyl-CoA synthetase 6)
- LACS7 (long-chain acyl-CoA synthetase 7)
- LOX4 (PLAT/LH2 domain-containing lipoxygenase family protein)
- LSD1 (LSD1 zinc finger family protein)
- LysoPL2 (lysophospholipase 2)
- MC8 (metacaspase 8)
- MED32 (mediator of RNA polymerase II transcription subunit-like protein)
- MEK1 (MAP kinase/ ERK kinase 1)
- MKP2 (MAPK phosphatase 2)
- MPK7 (MAP kinase 7)
- MSD1 (manganese superoxide dismutase 1)
- MSL10 (mechanosensitive channel of small conductance-like 10)
- MSRB7 (methionine sulfoxide reductase B7)
- MTM1
- NAC017 (NAC domain containing protein 17)
- NAC3 (NAC domain containing protein 3)
- NAC6 (NAC domain containing protein 6)
- NDPK1 (nucleoside diphosphate kinase)
- NDPK2 (nucleoside diphosphate kinase 2)
- NOA1 (P-loop containing nucleoside triphosphate hydrolases superfamily protein)
- NPL41 (NPL4-like protein 1)
- NTRA (NADPH-dependent thioredoxin reductase A)
- NTRB (NADPH-dependent thioredoxin reductase B)
- NTRC (NADPH-dependent thioredoxin reductase C)
- NUDT7 (MutT/nudix family protein)
- OPR3 (oxophytodienoate-reductase 3)
- OZS1 (C4-dicarboxylate transporter/malic acid transport protein)
- PAP1
- PAP17 (purple acid phosphatase 17)
- PNG1 (peptide-N-glycanase 1)
- PTI1-4 (Protein kinase superfamily protein)
- PUB4 (RING/U-box superfamily protein with ARM repeat domain-containing protein)
- RBP45B (RNA-binding (RRM/RBD/RNP motifs) family protein)
- RCD1 (WWE protein-protein interaction domain protein family)
- SAG20 (senescence associated gene 20)
- SBP1
- STOP1 (C2H2 and C2HC zinc fingers superfamily protein)
- TCH2 (EF hand calcium-binding protein family)
- TLP3 (tubby like protein 3)
- TPS04 (terpene synthase 04)
- UFD1 (ubiquitin fusion degradation 1)
- UGT74E2 (Uridine diphosphate glycosyltransferase 74E2)
- UPL5 (ubiquitin protein ligase 5)
- VTC5 (GDP-L-galactose phosphorylase VITAMIN C DEFECTIVE 5 (VTC5))
- WRKY30 (WRKY DNA-binding protein 30)
- WRKY53 (WRKY family transcription factor)
- WRKY8 (WRKY DNA-binding protein 8)
